Organism: Homo sapiens
Source: Enrichr library DepMap CRISPR GeneDependency CellLines 2023
Set type: genes whose CRISPR knockout reduces the fitness of a cancer cell line
Resource: https://depmap.org/

Genes (385):
ACTR3C, YWHAZ, MAP3K2, WDR36, NCOA6, OR5AU1, MAML2, BRAT1, OR4D9, ATIC, IRS2, MESD, ZBTB12, AGAP9, ZNF217, KRTAP9-6, TIPARP, PF4, TMEM130, TAC1, KMT5B, CXADR, MSL1, KPNA2, MGAT1,
ATP5MK, MTR, RPS10, ZACN, MRPL9, WDTC1, DEFB129, ALDOC, SIGLEC11, PHF12, GGNBP2, GOLGA8M, H2AC7, SMG1, FZD5, ATMIN, RPL36A, ZBTB7A, BHLHA15, ALG6, EIF5AL1, TAF13, SLC7A5, TNS3, TUBB4B,
AQP12B, RPL15, SCYL1, GOLGA6L6, MARK2, VPS26A, NCOA4, ITGB5, CAB39, UBA6, FURIN, RBM10, PSG4, PGM3, CEBPB, NAMPT, SMG8, UBE4B, KLF5, C8orf33, ARL10, TNPO1, KIAA2013, NUP35, NPM1,
NMNAT1, TMX2, GRAP, MED10, RPL13A, MCMBP, PIGH, TRAF2, TIPRL, ASPM, ZNF181, LCE2C, PTK2, TMEM240, OR2L5, TTC7A, ZC3H4, SP2, OR4N2, SRRM2, RPS2, NDUFAF4, CYC1, BRI3, MT1X,
TOX4, WDR48, DUSP4, RICTOR, ADSS2, VEZF1, SNRPD3, AKT1, UMPS, PGAP6, PARN, ZMYND8, MTHFD1, CIT, LAMTOR4, KRT33A, DUXA, ID1, RPL7L1, MT1G, NUTM2A, PRAMEF18, CERS5, COP1, SLC2A1,
CARM1, MED24, GMNN, LCMT1, JUNB, UAP1, USP17L13, NPEPPS, RPSA, KIFBP, INTS10, GOLGA8R, LSM14A, CRYGD, FAM219A, SLX9, SDHB, SCO1, EPC2, CAD, CENPU, YAP1, OR8A1, CTAGE9, IMPDH2,
EIF1AY, MEX3A, DICER1, RPL23A, THAP5, PIAS1, BCAR1, MICOS10, PTP4A2, SWI5, LTB4R, GART, CTNNB1, CXCL3, BPNT1, MAPKAPK5, TM2D3, WAPL, UCHL5, MYRF, UBIAD1, SINHCAF, ARHGEF7, PIK3CA, FASN,
CNPY2, IRF2BP2, NUDT16L1, TEAD1, RPL41, SLC38A2, ARHGEF5, TSC22D2, GOLGA6D, SUMO2, MED23, SACK1D, RGP1, CEPT1, SLC1A5, RPL6, CNOT9, USP12, NASP, ANKRD52, EEF1A1, CENPF, ILK, H2AC25, WDR26,
OR4K1, INTS15, HSF1, DOCK5, SOWAHC, H2BC26, OR4A5, EMC4, NXT1, GSDMD, SSR2, LCE1F, SHLD2, FLII, GPAT2, KRT8, DVL1, CITED4, NAA30, TADA2A, UGP2, OR1J1, FBXO28, GPATCH1, SLC25A22,
DPM3, ZFP69, DPM2, PAXIP1, EPOP, BCL9L, HOXC13, OR2T8, PPP6C, MED19, TAF1D, TPSAB1, PDZD4, ZC3H13, OR5M11, E2F1, PFAS, CDK6, FERMT1, NISCH, EFR3A, ATP6V0E1, MLX, ADRM1, IDH3A,
INTS4, WNT7B, BRK1, CCDC43, ZNF91, APH1A, HNF1A, SLC4A7, ZFC3H1, RNF41, IGF1R, RCOR1, SLC7A1, SUZ12, RHPN1, SLC3A2, PSMB11, STT3A, MDM2, FCGR1A, RRN3, CNOT2, MIOS, MED15, CDCA3,
PDS5A, SAMD4B, LENG1, VPS4A, IFITM2, MED7, RABL2A, CWC25, GOLGA8N, RHOA, PPP6R3, GLS, JMJD6, RMND5A, OR2T2, VPS16, MRPS6, DROSHA, SNRNP48, MARCHF4, KDM5C, ZNF417, CHTOP, NDE1, SLC20A1,
OR10A4, UBE2H, DNAJB6, BRMS1, SH3BP5L, FDX1, OR4C46, KIF14, TRAF7, TCF7L2, KRAS, FAAP20, RILP, ALG10B, C17orf58, PPME1, UBA5, CKS2, HOXC4, DET1, RRAGA, EGFL7, GML, AGO2, AZIN1,
HLA-A, HNF4A, MAPKAP1, BNIP2, RRAGC, OR8K5, RPL21, KLF3, KRTAP10-1, NFYA, FKBP1A, WDR70, MYG1, MAEA, FPGS, HIKESHI, UQCRQ, UXS1, PPARG, EMC1, TRIM43, PKN2, EGFR, WAC, NFKBIA,
OR2T4, SPRR1B, SEPTIN14, SPAG5, PPIAL4G, OR6C6, TFAP4, H3C11, SSX3, KMT2D, LMTK2, TACC3, CD177, RPL35A, CSH2, KNTC1, RAB10, EIF5B, RHOF, MKI67, OR10A5, HSBP1, GNA13, KRTAP10-9, ATP5ME,
RNASEK, EDC4, GID8, ARL4D, TCERG1, MAFF, NDUFB1, PDCL, TRIP13, ZNF486

Gene list: AsPC-1
